# sensitive to hydrogen peroxide (part 1 of 3)

Organism: Schizosaccharomyces pombe
Source: PomBase single-locus phenotype annotations

A phenotype observed in the vegetative growth phase of the life cycle in which cells show increased sensitivity to hydrogen peroxide. Cells stop growing (and may die) at a concentration of hydrogen peroxide that allows wild type cells to grow.

Genes whose perturbation gives this phenotype (789):
- aah3: aah3delta (deletion, cell growth assay) PMID:18684775
- abc2: abc2delta (deletion, cell growth assay) PMID:37787768
- abp2: abp2delta (deletion, cell growth assay) PMID:34984977
- ace2: ace2delta (deletion, cell growth assay) PMID:37787768
- act1: cps8-188 (amino_acid_mutation, Not assayed or wild type, cell growth assay) PMID:32313168
- ada1: ada1delta (deletion, cell growth assay) PMID:37787768
- ada2: ada2delta (deletion, cell growth assay) PMID:37787768
- ade4: ade4delta (deletion, cell growth assay) PMID:37787768
- ade9: ade9delta (deletion, cell growth assay) PMID:37787768
- adh1: adh1delta (deletion, cell growth assay) PMID:34984977; adh1delta (deletion, cell growth assay) PMID:37787768
- adh4 (alcohol dehydrogenase Adh4): adh4delta (deletion, cell growth assay) PMID:34984977
- adn2: adn2delta (deletion, cell growth assay) PMID:37787768
- adn3: adn3delta (deletion, cell growth assay) PMID:37787768
- ado1: ado1delta (deletion, cell growth assay) PMID:18665268
- agl1: agl1delta (deletion, cell growth assay) PMID:37787768
- agn1: agn1delta (deletion, cell growth assay) PMID:37787768
- aip1: aip1delta (deletion, cell growth assay) PMID:37787768
- alg12: alg12delta (deletion, cell growth assay) PMID:37787768
- alg14: alg14delta (deletion, cell growth assay) PMID:37787768
- alg3: alg3delta (deletion, cell growth assay) PMID:37787768
- alg5: alg5delta (deletion, cell growth assay) PMID:37787768
- alg6: alg6delta (deletion, cell growth assay) PMID:37787768
- alg8: alg8delta (deletion, cell growth assay) PMID:37787768
- alp31: alp31delta (deletion, cell growth assay) PMID:37787768
- alp7: alp7delta (deletion, cell growth assay) PMID:37787768
- aly2: aly2delta (deletion, cell growth assay) PMID:37787768
- aly3: aly3delta (deletion, cell growth assay) PMID:37787768
- apl2: apl2delta (deletion, cell growth assay) PMID:37787768
- apm3: apm3delta (deletion, cell growth assay) PMID:19672306
- apn2: apn2::ura4+ (disruption, Null, cell growth assay) PMID:14599746
- apq12 (nuclear membrane organization protein Apq12): apq12delta (deletion, cell growth assay) PMID:37787768
- aps1: aps1delta (deletion, cell growth assay) PMID:19672306; aps1delta (deletion, cell growth assay) PMID:37787768
- arb2: arb2delta (deletion, cell growth assay) PMID:18665268
- arf6: arf6delta (deletion, cell growth assay) PMID:37787768
- arg11: arg11delta (deletion, cell growth assay) PMID:18665268
- arg12: arg12delta (deletion, cell growth assay) PMID:37787768
- arg41 (argininosuccinate lyase): arg41delta (deletion, cell growth assay) PMID:18665268
- arp42: arp42delta (deletion, cell growth assay) PMID:19672306; arp42delta (deletion, cell growth assay) PMID:37787768
- arp8: arp8delta (deletion, cell growth assay) PMID:37787768
- arv1: arv1delta (deletion, cell growth assay) PMID:37787768
- ash2: ash2delta (deletion, cell growth assay) PMID:26567340
- asl1: asl1delta (deletion, cell growth assay) PMID:37787768
- asp1: asp1delta (deletion, cell growth assay) PMID:18665268; asp1delta (deletion, cell growth assay) PMID:37787768
- atd1 (aldehyde dehydrogenase): atd1delta (deletion, cell growth assay) PMID:37787768
- atf1 (Atf-CREB family transcription factor Atf1): atf1-6M (amino_acid_mutation, Overexpression, cell growth assay) PMID:28652406; atf1-7M (amino_acid_mutation, Not assayed or wild type, cell growth assay) PMID:28652406; atf1-11M-T77I (amino_acid_mutation, Overexpression, cell growth assay) PMID:28652406; 16 more
- atg20: atg20delta (deletion, cell growth assay) PMID:24463365
- atg6: atg6delta (deletion, cell growth assay) PMID:37787768
- ath1: ath1delta (deletion, cell growth assay) PMID:37787768
- atm1: atm1delta (deletion, cell growth assay) PMID:16306692; atm1delta (deletion, cell growth assay) PMID:16849797
- atp1: atp1delta (deletion, cell growth assay) PMID:37787768
- atp10 (F1-F0 ATPase assembly protein): atp10delta (deletion, cell growth assay) PMID:37787768
- atp12 (F1-ATPase chaperone Atp12): atp12delta (deletion, cell growth assay) PMID:37787768
- atp15: atp15delta (deletion, cell growth assay) PMID:37787768
- atp2: atp2delta (deletion, cell growth assay) PMID:37787768
- atp20: atp20delta (deletion, cell growth assay) PMID:37787768
- atp3: atp3delta (deletion, cell growth assay) PMID:37787768
- atp4: atp4delta (deletion, cell growth assay) PMID:37787768
- atx1 (Cu chaperone Atx1): atx1delta (deletion, cell growth assay) PMID:37787768
- aut12: mon1delta (deletion, cell growth assay) PMID:37787768
- bdc1: bdc1delta (deletion, cell growth assay) PMID:37787768
- bgs2: bgs2delta (deletion, cell growth assay) PMID:37787768
- big1: big1delta (deletion, cell growth assay) PMID:19672306
- bot1 (mitochondrial ribosomal protein subunit S45): bot1delta (deletion, cell growth assay) PMID:34984977
- brc1: brc1delta (deletion, cell growth assay) PMID:37787768
- brl2: brl2delta (deletion, cell growth assay) PMID:37787768
- bro1: bro1delta (deletion, cell growth assay) PMID:37787768
- bst1: bst1delta (deletion, cell growth assay) PMID:19672306; bst1delta (deletion, cell growth assay) PMID:37787768
- bub1: bub1delta (deletion, cell growth assay) PMID:37787768
- bud20: bud20delta (deletion, cell growth assay) PMID:37787768
- caf1: caf1delta (deletion, cell growth assay) PMID:18684775; caf1delta (deletion, cell growth assay) PMID:19672306; caf1delta (deletion, cell growth assay) PMID:25375137; 1 more
- cay1: cay1delta (deletion, cell growth assay) PMID:37787768
- cbf11: cbf11delta (deletion, cell growth assay) PMID:37787768
- cbp3: cbp3delta (deletion, cell growth assay) PMID:37787768
- cbp8: cbp8delta (deletion, cell growth assay) PMID:37787768
- ccp1: ccp1delta (deletion, cell growth assay) PMID:37787768
- ccq1: ccq1delta (deletion, cell growth assay) PMID:37787768
- ccr4 (CCR4-Not complex subunit Ccr4): ccr4delta (deletion, cell growth assay) PMID:19672306
- cdk11 (Cdk11-cyclinL compex kinase subunit Cdk11): cdk11delta (deletion, cell growth assay) PMID:15821139
- cdm1: cdm1delta (deletion, cell growth assay) PMID:37787768
- cdr1: cdr1delta (deletion, cell growth assay) PMID:37787768
- cds1: cds1delta (deletion, cell growth assay) PMID:15821139
- cfh1: cfh1delta (deletion, cell growth assay) PMID:37787768
- cfr1: cfr1delta (deletion, cell growth assay) PMID:37787768
- cgi121: cgi121delta (deletion, cell growth assay) PMID:37787768
- cgs2: cgs2delta (deletion, cell growth assay) PMID:37787768
- chl1: chl1delta (deletion, cell growth assay) PMID:37787768
- chp1: chp1delta (deletion, cell growth assay) PMID:37787768
- cid12: cid12delta (deletion, cell growth assay) PMID:37787768
- cid13: cid13delta (deletion, cell growth assay) PMID:37787768
- cid14: cid14delta (deletion, cell growth assay) PMID:37787768
- cip2: cip2delta (deletion, cell growth assay) PMID:37787768
- ckb2 (CK2 family regulatory subunit protein): ckb2delta (deletion, cell growth assay) PMID:37787768
- ckk2: ckk2delta (deletion, cell growth assay) PMID:37787768
- clg1: clg1delta (deletion, cell growth assay) PMID:34984977; clg1delta (deletion, cell growth assay) PMID:37787768; clg1delta (deletion, cell growth assay) PMID:23874875
- clp1: clp1delta (deletion, cell growth assay) PMID:37787768
- clr4: clr4delta (deletion, cell growth assay) PMID:37787768
- cmc4: cmc4delta (deletion, cell growth assay) PMID:37787768
- cmk2: cmk2delta (deletion, cell growth assay) PMID:11886858
- cnb1: cnb1delta (deletion, cell growth assay) PMID:23956092
- coa2: coa2delta (deletion, cell growth assay) PMID:37787768
- coq10: coq10delta (deletion, cell growth assay) PMID:18665268; coq10delta (deletion, cell growth assay) PMID:19672306; coq10delta (deletion, cell growth assay) PMID:30280012; 1 more
- coq11: coq11delta (deletion, cell growth assay) PMID:37156397
- coq12: coq12delta (deletion, cell growth assay) PMID:18665268; coq12delta (deletion, cell growth assay) PMID:37156397
- coq3: coq3delta (deletion, cell growth assay) PMID:18665268; coq3delta (deletion, cell growth assay) PMID:18808426; coq3delta (deletion, cell growth assay) PMID:24911838
- coq4: coq4delta (deletion, cell growth assay) PMID:18665268; coq4delta (deletion, cell growth assay) PMID:18684775; coq4delta (deletion, cell growth assay) PMID:37787768; 1 more
- coq5: coq5delta (deletion, cell growth assay) PMID:18665268; coq5delta (deletion, cell growth assay) PMID:24911838
- coq6: coq6delta (deletion, cell growth assay) PMID:24911838
- coq7: coq7delta (deletion, cell growth assay) PMID:18684775; coq7delta (deletion, cell growth assay) PMID:18808426; coq7delta (deletion, cell growth assay) PMID:24911838
- coq8: coq8delta (deletion, cell growth assay) PMID:37787768; coq8delta (deletion, cell growth assay) PMID:14695938; coq8delta (deletion, cell growth assay) PMID:21818608; 2 more
- coq9: coq9delta (deletion, cell growth assay) PMID:24911838
- cox19: cox19delta (deletion, cell growth assay) PMID:18665268; cox19delta (deletion, cell growth assay) PMID:37787768
- cox20: cox20delta (deletion, cell growth assay) PMID:37787768
- cox4: cox4delta (deletion, cell growth assay) PMID:37787768
- cox6: cox6delta (deletion, cell growth assay) PMID:18665268
- cpc2: cpc2delta (deletion, cell growth assay) PMID:19625445
- cph1: cph1delta (deletion, cell growth assay) PMID:37787768
- cqd1: cqd1delta (deletion, cell growth assay) PMID:34984977
- crm1: caf2-3 (unknown, Not assayed or wild type, cell growth assay) PMID:14758541
- csk1: csk1delta (deletion, cell growth assay) PMID:15821139; csk1delta (deletion, cell growth assay) PMID:37787768
- csn4: csn4delta (deletion, cell growth assay) PMID:37787768
- csx1: csx1::ura4+ (disruption, Not assayed or wild type, cell growth assay) PMID:14633985; csx1delta (deletion, cell growth assay) PMID:25375137; csx1delta (deletion, cell growth assay) PMID:37787768; 3 more
- ctf1: ctf1delta (deletion, cell growth assay) PMID:25375137
- ctp1: ctp1delta (deletion, cell growth assay) PMID:37787768
- ctt1: ctt1delta (deletion, cell growth assay) PMID:37787768; ctt1delta (deletion, cell growth assay) PMID:24521463; ctt1delta (deletion, cell growth assay) PMID:10455235; 6 more
- ctu1: ctu1delta (deletion, cell growth assay) PMID:37787768; ctu1delta (deletion, cell growth assay) PMID:23874237
- ctu2: ctu2delta (deletion, cell growth assay) PMID:37787768; ctu2delta (deletion, cell growth assay) PMID:23874237
- cuf1 (Cu-sensing transcription factor Cuf1): cuf1delta (deletion, cell growth assay) PMID:18665268; cuf1delta (deletion, cell growth assay) PMID:37787768
- cul4 (CLRC complex subunit, cullin 4): cul4delta (deletion, cell growth assay) PMID:37787768
- cwf12: cwf12delta (deletion, cell growth assay) PMID:37787768
- cwf14: cwf14delta (deletion, cell growth assay) PMID:37787768
- cwf21: cwf21delta (deletion, cell growth assay) PMID:37787768
- cxr1: cxr1delta (deletion, cell growth assay) PMID:37787768
- cyb502: cyb502delta (deletion, cell growth assay) PMID:37787768
- cyc1: cyc1delta (deletion, cell growth assay) PMID:37787768; cyc1delta (deletion, cell growth assay) PMID:18808426
- cyc3: cyc3delta (deletion, cell growth assay) PMID:18665268; cyc3delta (deletion, cell growth assay) PMID:37787768
- cyk3: cyk3delta (deletion, cell growth assay) PMID:37787768
- cyp4: cyp4delta (deletion, cell growth assay) PMID:37787768
- cyp8: cyp8delta (deletion, cell growth assay) PMID:37787768
- cyr1: cyr1delta (deletion, cell growth assay) PMID:37787768
- cys11: cys11delta (deletion, cell growth assay) PMID:18665268
- dak2: dak2delta (deletion, cell growth assay) PMID:37787768
- dcd1: dcd1delta (deletion, cell growth assay) PMID:19672306; dcd1delta (deletion, cell growth assay) PMID:37787768
- dcn1: dcn1delta (deletion, cell growth assay) PMID:37787768
- dcr1: dcr1delta (deletion, cell growth assay) PMID:18665268; dcr1delta (deletion, cell growth assay) PMID:37787768
- dep1: dep1delta (deletion, cell growth assay) PMID:37787768
- dhm2: dhm2delta (deletion, cell growth assay) PMID:37787768
- did2: did2delta (deletion, cell growth assay) PMID:37787768
- did4: did4delta (deletion, cell growth assay) PMID:37787768
- dip1: dip1delta (deletion, cell growth assay) PMID:37787768
- dlp1: dlp1delta (deletion, Substance quantification) PMID:14519123; dlp1delta (deletion, cell growth assay) PMID:24911838
- dml1: dml1delta (deletion, cell growth assay) PMID:37787768
- dnt1: dnt1delta (deletion, cell growth assay) PMID:37787768
- dom34 (translation release factor eRF1 family protein): dom34delta (deletion, cell growth assay) PMID:37787768
- dot2: dot2delta (deletion, cell growth assay) PMID:37787768
- dph2: dph2delta (deletion, cell growth assay) PMID:37787768
- dph4 (diphthamide biosynthesis protein Dph4): dph4delta (deletion, cell growth assay) PMID:37787768
- dps1: dps1delta (deletion, cell growth assay) PMID:18665268; dps1delta (deletion, cell growth assay) PMID:24911838
- dre4 (splicing-associated factor Dre4): dre4delta (deletion, cell growth assay) PMID:37787768
- dri1: dri1delta (deletion, cell growth assay) PMID:34984977
- dsc2: dsc2delta (deletion, cell growth assay) PMID:37787768
- dss1: dss1delta (deletion, cell growth assay) PMID:37787768
- duo1: duo1delta (deletion, cell growth assay) PMID:37787768
- eaf1: eaf1delta (deletion, cell growth assay) PMID:37787768
- eaf7: eaf7delta (deletion, cell growth assay) PMID:37787768
- ecl1: ecl1delta (deletion, cell growth assay) PMID:24696293
- ecl3: ecl3delta (deletion, cell growth assay) PMID:24696293
- ecm33: ecm33delta (deletion, cell growth assay) PMID:37787768
- edc3: edc3delta (deletion, cell growth assay) PMID:37787768
- efc25: efc25delta (deletion, cell growth assay) PMID:37787768
- efr3: efr3delta (deletion, cell growth assay) PMID:37787768
- elp1 (elongator subunit Iki3): elp1delta (deletion, cell growth assay) PMID:18665268; elp1delta (deletion, cell growth assay) PMID:23874237
- elp2: elp2delta (deletion, cell growth assay) PMID:37787768
- elp3: elp3-CC (amino_acid_mutation, Not assayed or wild type, cell growth assay) PMID:41316862; elp3delta (deletion, cell growth assay) PMID:19672306; elp3delta (deletion, cell growth assay) PMID:37787768; 2 more
- elp4: elp4delta (deletion, cell growth assay) PMID:23874237
- elp5: elp5delta (deletion, cell growth assay) PMID:37787768
- elp6: elp6delta (deletion, cell growth assay) PMID:18665268
- emc7: emc7delta (deletion, cell growth assay) PMID:37787768
- eme1: eme1delta (deletion, cell growth assay) PMID:37787768
- emr1: emr1delta (deletion, cell growth assay) PMID:37787768
- eng1: eng1delta (deletion, cell growth assay) PMID:37787768
- eno101: eno101delta (deletion, cell growth assay) PMID:37787768
- eos1: eos1delta (deletion, cell growth assay) PMID:37787768
- ept1: ept1delta (deletion, cell growth assay) PMID:37787768
- erd2 (HDEL receptor): erd2delta (deletion, cell growth assay) PMID:37787768
- erf2: erf2delta (deletion, cell growth assay) PMID:37787768
- erg28: erg28delta (deletion, cell growth assay) PMID:37787768
- ero11 (ER oxidoreductin Ero1a): ero11delta (deletion, cell growth assay) PMID:37787768
- erv14: erv14delta (deletion, cell growth assay) PMID:37787768
- erv29: erv29delta (deletion, cell growth assay) PMID:37787768
- ess1: ess1delta (deletion, cell growth assay) PMID:30280012
- exg1: exg1delta (deletion, cell growth assay) PMID:34984977; exg1delta (deletion, cell growth assay) PMID:37787768
- exo70: exo70delta (deletion, cell growth assay) PMID:37787768
- fab1: fab1delta (deletion, cell growth assay) PMID:37787768
- fep1: fep1delta (deletion, cell growth assay) PMID:18665268; fep1delta (deletion, cell growth assay) PMID:37787768
- fig4: fig4delta (deletion, cell growth assay) PMID:37787768
- fil1: fil1delta (deletion, cell growth assay) PMID:33313903
- fim1: fim1delta (deletion, cell growth assay) PMID:37787768
- fin1: fin1delta (deletion, cell growth assay) PMID:37787768
- fkh2: fkh2delta (deletion, cell growth assay) PMID:37787768
- flx1: flx1delta (deletion, cell growth assay) PMID:37787768
- fmc1: fmc1delta (deletion, cell growth assay) PMID:37787768
- for3: for3delta (deletion, cell growth assay) PMID:37787768
- frp2: frp2delta (deletion, cell growth assay) PMID:34984977
- fsf1: fsf1delta (deletion, cell growth assay) PMID:37787768
- fsv1: fsv1delta (deletion, cell growth assay) PMID:37787768
- fxn1: fxn1delta (deletion, cell growth assay) PMID:23115244
- gad8: gad8delta (deletion, cell growth assay) PMID:15821139
- gap1: gap1delta (deletion, cell growth assay) PMID:37787768
- gar2: gar2delta (deletion, cell growth assay) PMID:37787768
- gcn5: gcn5delta (deletion, cell growth assay) PMID:23874237
- gcs1: gcs1delta (deletion, cell growth assay) PMID:18665268; gcs1delta (deletion, cell growth assay) PMID:37787768; gcs1delta (deletion, cell growth assay) PMID:27005325
- gcv1: gcv1delta (deletion, cell growth assay) PMID:37787768
- ght5: ght5delta (deletion, cell growth assay) PMID:37787768
- ght8: ght8delta (deletion, cell growth assay) PMID:37787768
- gid1: gid1delta (deletion, cell growth assay) PMID:37787768
- git11: git11delta (deletion, cell growth assay) PMID:37787768
- git3: git3delta (deletion, cell growth assay) PMID:37787768
- git5: git5delta (deletion, cell growth assay) PMID:37787768
- glm2: glm2delta (deletion, cell growth assay) PMID:37787768
- gma12: gma12delta (deletion, cell growth assay) PMID:37787768
- gpa2 (heterotrimeric G protein alpha-2 subunit Gpa2): gpa2-R176H (amino_acid_mutation, Not assayed or wild type, cell growth assay) PMID:19266076; gpa2delta (deletion, cell growth assay) PMID:37787768
- gpd3: gpd3delta (deletion, cell growth assay) PMID:37787768
- gpt1: gpt1delta (deletion, cell growth assay) PMID:37787768
- gpx1: gpx1delta (deletion, cell growth assay) PMID:24521463
- grx1: grx1delta (deletion, cell growth assay) PMID:15358115
- grx5: grx5delta (deletion, cell growth assay) PMID:15796926
- gsa1: gsa1delta (deletion, cell growth assay) PMID:27005325
- gsk31: gsk31delta (deletion, cell growth assay) PMID:37787768
- gst2: gst2delta (deletion, cell growth assay) PMID:37787768
- gst3: gst3delta (deletion, cell growth assay) PMID:12063243
- gyp10: gyp10delta (deletion, cell growth assay) PMID:37787768
- hal4: hal4delta (deletion, cell growth assay) PMID:15821139; hal4delta (deletion, cell growth assay) PMID:37787768
- hap2 (Ino80 complex subunit): hap2delta (deletion, cell growth assay) PMID:37787768
- hba1: caf1-21 (partial_amino_acid_deletion, Not assayed or wild type, cell growth assay) PMID:14758541
- hel2: rqt1delta (deletion, cell growth assay) PMID:37787768
- hem13: hem13-1 (amino_acid_mutation, Overexpression, cell growth assay) PMID:28377506
- hem14: hem14delta (deletion, cell growth assay) PMID:37787768
- hhp1: hhp1delta (deletion, cell growth assay) PMID:15821139; hhp1delta (deletion, cell growth assay) PMID:37787768
- hhp2: hhp2delta (deletion, cell growth assay) PMID:37787768
- hht1 (histone H3 h3.1): hht1delta (deletion, cell growth assay) PMID:34984977
- his2: his2delta (deletion, cell growth assay) PMID:37787768
- his3 (bifunctional histidinol-phosphate aminotransferase/imidazole acetol phosphate transaminase His3): his3delta (deletion, cell growth assay) PMID:37787768
- his5: his5delta (deletion, cell growth assay) PMID:37787768
- his6: his6delta (deletion, cell growth assay) PMID:37787768
- hmt2: hmt2-E396K (amino_acid_mutation, Not assayed or wild type, cell growth assay) PMID:10224084; hmt2delta (deletion, cell growth assay) PMID:27005325; hmt2delta (deletion, cell growth assay) PMID:10224084
- hob3: hob3delta (deletion, cell growth assay) PMID:37787768
- hri2: hri2delta (deletion, cell growth assay) PMID:15821139
- hrp3: hrp3delta (deletion, cell growth assay) PMID:37956308
- hse1: hse1delta (deletion, cell growth assay) PMID:37787768
- hsr1: hsr1delta (deletion, cell growth assay) PMID:18003976
- hst4 (histone deacetylase, Sirtuin family, NAD-dependent Hst4): hst4delta (deletion, cell growth assay) PMID:37787768
- hus5: hus5delta (deletion, cell growth assay) PMID:37787768
- idh1: idh1delta (deletion, cell growth assay) PMID:37787768
- ies4: ies4delta (deletion, cell growth assay) PMID:37787768
- ies6 (Ino80 complex subunit Les6): ies6delta (deletion, cell growth assay) PMID:37787768
- ilv1: ilv1delta (deletion, cell growth assay) PMID:37787768
- ilv3: ilv3delta (deletion, cell growth assay) PMID:37787768
- img2: img2delta (deletion, cell growth assay) PMID:34984977
- imp1: imp1delta (deletion, cell growth assay) PMID:37787768
- imp2 (F-BAR domain protein Imp2): imp2delta (deletion, cell growth assay) PMID:37787768
- int6: int6delta (deletion, cell growth assay) PMID:37787768; int6+ (wild_type, Overexpression, cell growth assay) PMID:11071922
- inv2: inv2delta (deletion, cell growth assay) PMID:37787768
- ipk1: ipk1delta (deletion, cell growth assay) PMID:37787768
- isp5: isp5delta (deletion, cell growth assay) PMID:37787768
- kex1: kex1delta (deletion, cell growth assay) PMID:37787768
- kgd4: kgd4delta (deletion, cell growth assay) PMID:37787768
- kin1: kin1delta (deletion, cell growth assay) PMID:18665268; kin1delta (deletion, cell growth assay) PMID:19672306; kin1delta (deletion, cell growth assay) PMID:37787768
- klp5: klp5delta (deletion, cell growth assay) PMID:37787768
- klp6: klp6delta (deletion, cell growth assay) PMID:18684775
- knd1 (cullin-associated NEDD8-dissociated protein 1): knd1delta (deletion, cell growth assay) PMID:37787768
- kri1: kri1delta (deletion, cell growth assay) PMID:37787768
- ksp1: ksp1delta (deletion, cell growth assay) PMID:24463365; ksp1delta (deletion, cell growth assay) PMID:37787768
- kti12: kti12delta (deletion, cell growth assay) PMID:37787768; kti12delta (deletion, cell growth assay) PMID:23874237
- lcf1: lcf1delta (deletion, cell growth assay) PMID:34984977
- ldb1: ldb1delta (deletion, cell growth assay) PMID:37787768
- leo1: leo1delta (deletion, cell growth assay) PMID:26567340
- leu1: leu1delta (deletion, cell growth assay) PMID:37787768
- leu3: leu3delta (deletion, cell growth assay) PMID:37787768
- leu5: leu5delta (deletion, cell growth assay) PMID:24463365; leu5delta (deletion, cell growth assay) PMID:37787768
- lip2 (lipoate-protein ligase): lip2delta (deletion, cell growth assay) PMID:37787768
- liz1: liz1delta (deletion, cell growth assay) PMID:37787768
- lkh1: lkh1delta (deletion, cell growth assay) PMID:15821139; lkh1delta (deletion, cell growth assay) PMID:17612531
- los1: los1delta (deletion, cell growth assay) PMID:37787768
- loz1 (zf-C2H2 type transcription factor): loz1delta (deletion, cell growth assay) PMID:37787768
- lsb1: lsb1delta (deletion, cell growth assay) PMID:19672306
- lsk1: lsk1delta (deletion, cell growth assay) PMID:15821139
- lsm1: lsm1delta (deletion, cell growth assay) PMID:37787768
- lub1: lub1delta (deletion, cell growth assay) PMID:37787768
- lys7: lys7delta (deletion, cell growth assay) PMID:24463365
- mag2: mag2delta (deletion, cell growth assay) PMID:37787768
- mbx1: mbx1delta (deletion, cell growth assay) PMID:37787768
- mcp6: mcp6delta (deletion, cell growth assay) PMID:37787768
- mcs4: mcs4delta (deletion, cell growth assay) PMID:19672306; mcs4delta (deletion, cell growth assay) PMID:37787768
- med13: med13delta (deletion, cell growth assay) PMID:37787768
- med18: med18delta (deletion, cell growth assay) PMID:37787768
- med20: med20delta (deletion, cell growth assay) PMID:37787768
- med6: med6delta (deletion, cell growth assay) PMID:37787768
- mef2 (mitochondrial translation elongation factor G): gfm2delta (deletion, cell growth assay) PMID:34984977; gfm2delta (deletion, cell growth assay) PMID:18665268
- mek1: mek1delta (deletion, cell growth assay) PMID:18665268
- mep33: mep33delta (deletion, cell growth assay) PMID:37787768
- met1: met1delta (deletion, cell growth assay) PMID:18684775; met1delta (deletion, cell growth assay) PMID:37787768
- met10: met10delta (deletion, cell growth assay) PMID:18684775; met10delta (deletion, cell growth assay) PMID:37787768
- met11: met11delta (deletion, cell growth assay) PMID:18665268; met11delta (deletion, cell growth assay) PMID:37787768
- met14: met14delta (deletion, cell growth assay) PMID:18665268; met14delta (deletion, cell growth assay) PMID:18684775
- met16: met16delta (deletion, cell growth assay) PMID:18665268; met16delta (deletion, cell growth assay) PMID:37787768
- met3: met3delta (deletion, cell growth assay) PMID:37787768
- met6: met6delta (deletion, cell growth assay) PMID:24118096
- met8: met8delta (deletion, cell growth assay) PMID:18665268; met8delta (deletion, cell growth assay) PMID:18684775; met8delta (deletion, cell growth assay) PMID:37787768
- meu22: meu22delta (deletion, cell growth assay) PMID:37787768
- meu32: meu32delta (deletion, cell growth assay) PMID:37787768
- mgr3: mgr3delta (deletion, cell growth assay) PMID:37787768
- mhf1 (protein mhf1): mhf1delta (deletion, cell growth assay) PMID:37787768
- mhf2: mhf2delta (deletion, cell growth assay) PMID:37787768
- mic10: mic10delta (deletion, cell growth assay) PMID:37787768
- mid1: mid1delta (deletion, cell growth assay) PMID:18684775
- mid2: mid2delta (deletion, cell growth assay) PMID:37787768
- mim1: mim1delta (deletion, cell growth assay) PMID:37787768
- mit1: mit1delta (deletion, cell growth assay) PMID:37787768
- mkh1: mkh1delta (deletion, cell growth assay) PMID:37787768
- mks1: mks1delta (deletion, cell growth assay) PMID:37787768
- mlh1: mlh1delta (deletion, cell growth assay) PMID:37787768
- mmp2: mmp2delta (deletion, cell growth assay) PMID:18665268
- mms19: mms19delta (deletion, cell growth assay) PMID:18665268
- mms2: mms2delta (deletion, cell growth assay) PMID:37787768
- moc3: moc3delta (deletion, cell growth assay) PMID:34984977
- moe1: moe1delta (deletion, cell growth assay) PMID:19672306
- mot2: mot2delta (deletion, cell growth assay) PMID:37787768
- mpa1: mpa1delta (deletion, cell growth assay) PMID:37787768
- mpc2: mpc2delta (deletion, cell growth assay) PMID:37787768
- mph1: mph1delta (deletion, cell growth assay) PMID:15821139
- mpr1: mpr1delta (deletion, cell growth assay) PMID:37787768; mpr1delta (deletion, cell growth assay) PMID:10749922
- mrc1: mrc1delta (deletion, cell viability assay) PMID:34984977
- mre11: mre11delta (deletion, cell growth assay) PMID:37787768
- mrh5: mrh5delta (deletion, cell growth assay) PMID:18665268; mrh5delta (deletion, cell growth assay) PMID:37787768
- mrpl1: mrpl1delta (deletion, cell growth assay) PMID:18665268; mrpl1delta (deletion, cell growth assay) PMID:37787768
- mrpl39: mrpl39delta (deletion, cell growth assay) PMID:34984977
- mrpl50: mrpl50delta (deletion, cell growth assay) PMID:37787768
- mrs2: mrs2delta (deletion, cell growth assay) PMID:18665268
- mrs3: mrs3delta (deletion, cell growth assay) PMID:37787768
- msh1: msh1delta (deletion, cell growth assay) PMID:37787768
- msh6: msh6delta (deletion, cell growth assay) PMID:37787768
- msn5 (karyopherin): msn5delta (deletion, cell growth assay) PMID:37787768
- mso1: mso1delta (deletion, cell growth assay) PMID:37787768
- mss1: mss1delta (deletion, cell growth assay) PMID:18665268
- mtd1: mtd1delta (deletion, cell growth assay) PMID:37787768
- mtf2: mtf2delta (deletion, cell growth assay) PMID:37787768
- mtg1: mtg1delta (deletion, cell growth assay) PMID:34984977; mtg1delta (deletion, cell growth assay) PMID:18665268; mtg1delta (deletion, cell growth assay) PMID:37787768
- mti2: mti2delta (deletion, cell growth assay) PMID:31350787
- mtl2: mtl2delta (deletion, cell growth assay) PMID:23907979
- mto1: mto1delta (deletion, cell growth assay) PMID:37787768
- mtq2: mtq2delta (deletion, cell growth assay) PMID:26567340
- mub1: mub1delta (deletion, cell growth assay) PMID:37787768
- mug163 (protein mug163): mug163delta (deletion, cell growth assay) PMID:34984977
- mug178: mug178delta (deletion, cell growth assay) PMID:18665268
- mug4: mug4delta (deletion, cell growth assay) PMID:37787768
- mug8: mug8delta (deletion, cell growth assay) PMID:37787768
- mug95: mug95delta (deletion, cell growth assay) PMID:37787768
- mxr1: mxr1delta (deletion, cell growth assay) PMID:22245228
- myh1: myh1delta (deletion, cell growth assay) PMID:11683277
- myo1 (myosin I myo1): myo1delta (deletion, cell growth assay) PMID:19672306; myo1delta (deletion, cell growth assay) PMID:37787768
- myp2: myp2delta (deletion, cell growth assay) PMID:37787768
- naa20: naa20delta (deletion, cell growth assay) PMID:37787768
- naa38 (putative NatC N-acetyltransferase non-catalytic subunit Naa38): naa38delta (deletion, cell growth assay) PMID:18684775
- nab3: nab3delta (deletion, cell growth assay) PMID:18665268; nab3delta (deletion, cell growth assay) PMID:37787768
- nas6 (gankyrin): nas6delta (deletion, cell growth assay) PMID:37787768
- nbs1: nbs1delta (deletion, cell growth assay) PMID:37787768
- ncRNA.1343: ncRNA-1343delta (deletion, cell growth assay) PMID:34984977; ncRNA-1343delta (deletion, cell viability assay) PMID:34984977
- nem1: nem1delta (deletion, cell growth assay) PMID:37787768
- new25: new25delta (deletion, cell growth assay) PMID:37787768
- ngg1: ngg1delta (deletion, cell growth assay) PMID:18665268
- nht1: nht1delta (deletion, cell growth assay) PMID:18665268
- not2: not2delta (deletion, cell growth assay) PMID:37787768
- npr2 (Npr2/3 complex subunit Npr2): npr2delta (deletion, cell growth assay) PMID:37787768
- nrm1: nrm1delta (deletion, cell growth assay) PMID:37787768
- nth1: nth1delta (deletion, cell growth assay) PMID:37787768
- ntp1: ntp1delta (deletion, cell growth assay) PMID:37787768
- nup124: nup124delta (deletion, cell growth assay) PMID:37787768
- nup37: nup37delta (deletion, cell growth assay) PMID:37787768
- nus1: nus1delta (deletion, cell growth assay) PMID:37787768
- oct1: oct1delta (deletion, cell growth assay) PMID:37787768
- oga1 (protein stm1): oga1delta (deletion, cell growth assay) PMID:34984977; oga1delta (deletion, cell growth assay) PMID:37787768
- ogm1: ogm1delta (deletion, cell growth assay) PMID:37787768
- ogm4: ogm4delta (deletion, cell growth assay) PMID:37787768
- omh6: omh6delta (deletion, cell growth assay) PMID:37787768
- opa3: opa3delta (deletion, cell growth assay) PMID:37787768
- otu2: otu2delta (deletion, cell growth assay) PMID:37787768
- pabp: pabpdelta (deletion, cell growth assay) PMID:37787768
- pac2: pac2delta (deletion, cell growth assay) PMID:37787768
- paf1: paf1delta (deletion, cell growth assay) PMID:37787768; paf1delta (deletion, cell growth assay) PMID:26567340
- pal1: pal1delta (deletion, cell growth assay) PMID:18684775
- pam17: pam17delta (deletion, cell growth assay) PMID:37787768
- pan1 (actin cortical patch component protein PanI): pan1delta (deletion, cell growth assay) PMID:37787768
- pan2: pan2delta (deletion, cell growth assay) PMID:37787768
- pan3: pan3delta (deletion, cell growth assay) PMID:37787768
- pap1 (DNA-binding transcription factor, oxidative stress-responsive Pap1/Caf3): pap1delta (deletion, cell growth assay) PMID:18665268; pap1delta (deletion, cell growth assay) PMID:18684775; pap1delta (deletion, cell growth assay) PMID:19672306; 22 more

Identifier: FYPO:0000087
Synonyms: hypersensitive to hydrogen peroxide; sensitive to H2O2; sensitive to hydrogen peroxide during vegetative growth
Parent terms: is a sensitive to DNA damaging agents; is a sensitive to oxidative stress
